Organism: Mus musculus
Source: Mouse Genome Informatics, Mammalian Phenotype annotations of single-gene genotypes

Genes whose perturbation gives this phenotype (317):
- Hoxa10: Hoxa10<tm1Ipc>/Hoxa10<tm1Ipc> PMID:7667266
- Bmp15: Bmp15<tm1Zuk>/Bmp15<tm1Zuk> PMID:11376106
- Tent5b (terminal nucleotidyltransferase 5B): Tent5b<em3Adki>/Tent5b<+> PMID:38909026
- Adcyap1r1 (adenylate cyclase activating polypeptide 1 receptor 1): Adcyap1r1<tm1Bbt>/Adcyap1r1<tm1Bbt> PMID:11193864; Adcyap1r1<tm1Bbt>/Adcyap1r1<+> PMID:11193864
- Cpeb3: Cpeb3<tm1.2Yshu>/Cpeb3<tm1.2Yshu> PMID:24155305; Cpeb3<em1Gaoxu>/Cpeb3<em1Gaoxu> PMID:34930897
- Sod1: Sod1<tm1Ysh>/Sod1<tm1Ysh> PMID:9516486; Sod1<tm1Leb>/Sod1<tm1Leb> PMID:9724058
- Trpc5: Trpc5<tm1.1Clph>/Trpc5<tm1.1Clph> PMID:31285329; Trpc5<tm1.2Mfre>/Trpc5<tm1.2Mfre> PMID:31285329
- Six6: Six6<tm1Rsd>/Six6<tm1Rsd> PMID:21228153
- Olfm1 (olfactomedin 1): Olfm1<tm1.1Lex>/Olfm1<tm1.1Lex> PMID:17301160
- Zc3hc1: Zc3hc1<tm1.2Jduy>/Zc3hc1<tm1.2Jduy> PMID:22696294
- Pdgfb (platelet derived growth factor subunit B): Pdgfb<tm3.1Cbet>/Pdgfb<tm3.1Cbet> PMID:12897053
- Fancg: Fancg<tm1Faw>/Fancg<tm1Faw> PMID:11823446; Fancg<tm1Ada>/Fancg<tm1Ada> PMID:11719385
- Pin1: Pin1<tm1Tuc>/Pin1<tm1Tuc> PMID:12810604
- Tns1: Tns1<tm1Efu>/Tns1<tm1Efu> PMID:9087448
- Chrna7: Chrna7<tm1Bay>/Chrna7<tm1Bay> PMID:15364017
- Leat1: Leat1<Tg(Tyr)442Ove>/Leat1<Tg(Tyr)442Ove> PMID:31830612
- Nfia: Nfia<tm1Rmg>/Nfia<tm1Rmg> PMID:10518556
- Terc: Terc<tm1Rdp>/Terc<tm1Rdp> PMID:15084742
- Wee2: Wee2<em2Zuk>/Wee2<em2Zuk> PMID:37527245
- Sycp2l: Sycp2l<tm1Jw>/Sycp2l<tm1Jw> PMID:26362258
- F13a1: F13a1<tm1Gdi>/F13a1<tm1Gdi> PMID:12933578
- Ncoa2: Ncoa2<tm1.2Ipc>/Ncoa2<tm1.2Ipc> PMID:12138202
- Ccs: Ccs<tm1Pcw>/Ccs<tm1Pcw> PMID:10694572
- Slc35c1 (solute carrier family 35, member C1): Slc35c1<tm1Cknr>/Slc35c1<tm1Cknr> PMID:17276979
- Sycp2: Sycp2<tm1Jw>/Sycp2<tm1Jw> PMID:16717126
- Atp7b: Atp7b<tx>/Atp7b<tx> PMID:6863890
- Bda: Bda/Bda
- Sfrp4: Sfrp4<tm1.1Blan>/Sfrp4<tm1.1Blan> PMID:21427221
- Vgf: Vgf<tm1Srjs>/Vgf<tm1Srjs> PMID:10433265
- Cdc14b: Cdc14b<tm1.2Pzg>/Cdc14b<tm1.2Pzg> PMID:21262768
- Fancc: Fancc<tm1Mgo>/Fancc<tm1Mgo> PMID:8704201
- Kpna7: Kpna7<tm1.1Sgao>/Kpna7<tm1.1Sgao> PMID:20699224; Kpna7<tm1.1Sgao>/Kpna7<+> PMID:20699224
- Large1: Large1<enr-Tg(MbpReg)36Pop>/Large1<enr-Tg(MbpReg)36Pop> PMID:7506762
- Sat1: Sat1<tm1Alh>/Sat1<tm1Alh> PMID:17189273
- Nkx2-2: Nkx2-2<tm2.1Suss>/Nkx2-2<tm2.1Suss> PMID:22056672
- Nhlh2: Nhlh2<tm1Irk>/Nhlh2<tm1Irk> PMID:15465527
- Lin28a: Lin28a<tm1Egm>/Lin28a<tm1Egm> PMID:23378032
- Dppa4: Dppa4<tm1.1Hjf>/Dppa4<tm1.1Hjf> PMID:19332562
- Ddc: Ddc<tm1Umon>/Ddc<tm1Umon> PMID:28973165
- Gata5: Gata5<tm1Eno>/Gata5<tm1Eno> PMID:10866681
- Nrarp: Nrarp<tm1Vlcg>/Nrarp<tm1Vlcg> PMID:19154719
- Mos: Mos<tm1Ev>/Mos<tm1Ev> PMID:8015609; Mos<tm1Sia>/Mos<tm1Sia> PMID:8015610; Mos<tm1Gvw>/Mos<tm1Gvw> PMID:8692939
- Drd2: Drd2<tm1Ebo>/Drd2<tm1Ebo> PMID:9247268
- Tac2: Tac2<tm1Tigm>/Tac2<tm1Tigm> PMID:25574869
- Mirc33: Mirc33<em1Smoc>/Mirc33<em1Smoc> PMID:34135859
- Rfwd3: Rfwd3<tm1.1Dtch>/Rfwd3<tm1.1Dtch> PMID:28691929
- Mafb: Mafb<kr>/Mafb<kr>
- Ercc6l: Ercc6l<tm1.2Ajlc>/Ercc6l<+> PMID:30232008
- Sox17: Sox17<SHIVA>/Sox17<+> PMID:25141153
- Kmt2b: Kmt2b<tm2.1Afst>/Kmt2b<tm2.1Afst> PMID:20808952; Kmt2b<tm2.1Afst>/Kmt2b<+> PMID:20808952
- Emc10: Emc10<tm1.2Smoc>/Emc10<tm1.2Smoc> PMID:29659949
- Per2: Per2<tm1Brd>/Per2<tm1Brd> PMID:18367514
- Slc11a2: Slc11a2<mk>/Slc11a2<mk> PMID:5427253
- Ercc2: Ercc2<tm2(ERCC2)Jhjh>/Ercc2<tm2(ERCC2)Jhjh> PMID:11950998
- Crybb2: Crybb2<tm1Itl>/Crybb2<tm1Itl> PMID:25245288
- Celf1: Celf1<tm1Cba>/Celf1<tm1Cba> PMID:17130239
- Nek1: Nek1<kat>/Nek1<kat> PMID:9070925; Nek1<kat-2J>/Nek1<kat-2J> PMID:9070925
- Dmd (dystrophin, muscular dystrophy): Dmd<mdx>/Dmd<mdx> PMID:6583703
- Strada: Strada<em1Pbcr>/Strada<+> PMID:32457579
- Pla2g4a: Pla2g4a<tm1Jvb>/Pla2g4a<tm1Jvb> PMID:9403693
- Abcb4: Abcb4<tm1Bor>/Abcb4<tm1Bor> PMID:7977654
- Pax6: Pax6<Sey-H>/Pax6<+> PMID:3794606
- Inhbb: Inhbb<tm1Jae>/Inhbb<tm1Jae> PMID:8125256
- Tsx: Tsx<tm1.2Jtl>/Tsx<tm1.2Jtl> PMID:21912526
- Eif4h: Eif4h<Gt(Ex279)Byg>/Eif4h<Gt(Ex279)Byg> PMID:22234171
- Gabbr1: Gabbr1<tm1Bet>/Gabbr1<tm1Bet> PMID:16682806
- Fst: Fst<tm1Alsc>/Fst<tm1Alsc> PMID:20032047
- Foxa2: Foxa2<tm1Dnl>/Foxa2<+> PMID:8069910
- Zscan10: Zscan10<Gt(285B6)1.1Cmhd>/Zscan10<Gt(285B6)1.1Cmhd> PMID:25111779
- Sulf2: Sulf2<Gt(XST155)Byg>/Sulf2<Gt(XST155)Byg> PMID:17116694
- Rspo1: Rspo1<tm1.1Ktom>/Rspo1<tm1.1Ktom> PMID:18250097
- Ubap2l: Ubap2l<TgTn(sb-cHS4,Tyr)2326F-3b2Ove>/Ubap2l<TgTn(sb-cHS4,Tyr)2326F-3b2Ove>
- Reln: Reln<rl>/Reln<rl> PMID:24539699
- Aspm: Aspm<Gt(AJ0069)Wtsi>/Aspm<Gt(AJ0069)Wtsi> PMID:20823249; Aspm<Gt(AA0137)Wtsi>/Aspm<Gt(AA0137)Wtsi> PMID:20823249
- anem: anem/anem PMID:16972005
- Insm2: Insm2<em1Tcai>/Insm2<em1Tcai> PMID:30359270
- Pomgnt1: Pomgnt1<Gt(OST179231)Lex>/Pomgnt1<Gt(OST179231)Lex> PMID:16458488
- Dido1: Dido1<tm1Cmar>/Dido1<tm1Cmar> PMID:16127461
- Otc: Otc<spf>/Otc<+> PMID:8750014
- Nlrp2 (NLR family, pyrin domain containing 2): Nlrp2<tm1.2Itl>/Nlrp2<tm1.2Itl> PMID:27881734
- Abca2: Abca2<tm1Nina>/Abca2<tm1Nina> PMID:17488728
- Wwtr1: Wwtr1<tm1Benj>/Wwtr1<tm1Benj>
- Zp1: Zp1<tm1Dean>/Zp1<tm1Dean> PMID:10433913
- cl: cl/cl
- Zbtb7b: Zbtb7b<hd>/Zbtb7b<hd> PMID:9653162
- Scd1: Scd1<ab>/Scd1<ab> PMID:17738154
- Aqp4 (aquaporin 4): Aqp4<tm1Gghu>/Aqp4<tm1Gghu> PMID:18976758
- Fmn2 (formin 2): Fmn2<tm1Led>/Fmn2<tm1Led> PMID:12447394
- Patl2: Patl2<tm1b(EUCOMM)Hmgu>/Patl2<tm1b(EUCOMM)Hmgu> PMID:29661911
- Ezhip: Ezhip<em1Marg>/Ezhip<em1Marg> PMID:31451685
- Foxo3: Foxo3<tm1.1Rdp>/Foxo3<tm1.1Rdp> PMID:12855809
- Adcy3: Adcy3<tm1Drs>/Adcy3<tm1Drs> PMID:15705663
- Foxn1 (forkhead box N1): Foxn1<nu-2J>/Foxn1<nu-2J>
- Dmbx1: Dmbx1<tm1Bhr>/Dmbx1<tm1Bhr> PMID:15314164
- Wdr48: Wdr48<Gt(CSD197)Byg>/Wdr48<+> PMID:24001775
- Clspn: Clspn<tm1(KOMP)Vlcg>/Clspn<+> PMID:36240068
- Wt1: Wt1<tm1Vih>/Wt1<+> PMID:24009315
- Kitl: Kitl<Sl-1Neu>/Kitl<Sl-1Neu> PMID:8875893; Kitl<Sl-3Neu>/Kitl<Sl-3Neu> PMID:9360640; Kitl<Sl-m>/Kitl<Sl-m>
- Scai: Scai<tm1b(EUCOMM)Hmgu>/Scai<tm1b(EUCOMM)Hmgu> PMID:27820601
- sb: sb/sb
- Pttg1: Pttg1<tm1Sme>/Pttg1<tm1Sme> PMID:11682618
- Gja1: Gja1<M1Jrt>/Gja1<+> PMID:19259389; Gja1<tm2(Gjb1)Kwi>/Gja1<tm2(Gjb1)Kwi> PMID:10996788
- Csf1: Csf1<op>/Csf1<op> PMID:9002639
- Bcl2l1: Bcl2l1<tm1Mam>/Bcl2l1<tm1Mam> PMID:10894153
- Tbx6: Tbx6<rv>/Tbx6<rv> PMID:4073528
- Grem2: Grem2<em1Stpg>/Grem2<em1Stpg> PMID:34333627
- E330023G01Rik (RIKEN cDNA E330023G01 gene): E330023G01Rik<Tn(pb-Act-RFP)1.1Zhu>/E330023G01Rik<Tn(pb-Act-RFP)1.1Zhu> PMID:24565867
- Npm2: Npm2<tm1Zuk>/Npm2<tm1Zuk> PMID:12714744
- Kdm5b (lysine demethylase 5B): Kdm5b<Gt(RRO123)Byg>/Kdm5b<Gt(RRO123)Byg> PMID:24802759
- Spag6l: Spag6l<tm1Jfs>/Spag6l<tm1Jfs> PMID:12167721
- Prdm9: Prdm9<em2Kpgn>/Prdm9<em2Kpgn> PMID:33097538
- H3f3b: H3f3b<tm1.1Psk>/H3f3b<tm1.1Psk> PMID:23570311
- Ncoa6: Ncoa6<tm1Hhs>/Ncoa6<+> PMID:15143190
- Tnfaip3: Tnfaip3<m1Apb>/Tnfaip3<m1Apb> PMID:35464428
- Prkaa1: Prkaa1<tm1Sbj>/Prkaa1<tm1Sbj> PMID:35459945
- Tsn: Tsn<Gt(OST63223)Lex>/Tsn<Gt(OST63223)Lex> PMID:12944470
- nr: nr/nr
- Pde4d: Pde4d<tm1Mct>/Pde4d<tm1Mct> PMID:10518565
- Acvr2a: Acvr2a<tm1Hsch>/Acvr2a<tm1Hsch> PMID:10452853
- Hmmr: Hmmr<tm1Plou>/Hmmr<tm1Plou> PMID:25750434
- Lmna: Lmna<Dhe>/Lmna<+> PMID:20376364
- Gt(ROSA)26Sor: Gt(ROSA)26Sor<tm2(CAG-Dsred2/EGFP)Luo>/Gt(ROSA)26Sor<tm2(CAG-Dsred2/EGFP)Luo>
- Cul4a: Cul4a<tm1.2Pra>/Cul4a<tm1.2Pra> PMID:21291880
- Myc: Myc<tm1Brd>/Myc<+> PMID:8458579
- Cdc20: Cdc20<Gt(XE368)Byg>/Cdc20<tm1Jvd> PMID:20941357
- Rnf111: Rnf111<em1Fzh>/Rnf111<+> PMID:38874713; Rnf111<em2Fzh>/Rnf111<+> PMID:38874713
- Slc12a2: Slc12a2<tm1Bhk>/Slc12a2<tm1Bhk> PMID:10683373; Slc12a2<tm2Bhk>/Slc12a2<tm2Bhk> PMID:10683373
- Tinagl1: Tinagl1<tm1.1Maru>/Tinagl1<tm1.1Maru> PMID:26522507
- Gtf2i: Gtf2i<tm1Vcam>/Gtf2i<tm1Vcam> PMID:20403157
- Cenpb: Cenpb<tm1Khac>/Cenpb<tm1Khac> PMID:10645947
- Plcb1: Plcb1<Tg(LGB)56Mbal>/Plcb1<Tg(LGB)56Mbal> PMID:15474310
- dde: dde/dde
- Igf2r: Igf2r<tm2Arge>/Igf2r<+> PMID:8806828; Igf2r<tm1Arge>/Igf2r<+> PMID:8806828; Igf2r<tm2Arge>/Igf2r<tm2Arge> PMID:8806828; 1 more
- D6Ertd527e: D6Ertd527e<em1Psv>/D6Ertd527e<em1Psv> PMID:36482406
- Tacr3: Tacr3<tm1Jasi>/Tacr3<tm1Jasi> PMID:22253416
- Acsl4: Acsl4<tm1Tty>/Acsl4<+> PMID:11409893
- jg: jg/jg
- Rxfp1: Rxfp1<tm1Jgo>/Rxfp1<tm1Jgo> PMID:14701741
- Tcl1: Tcl1<tm1Rso>/Tcl1<tm1Rso> PMID:12181493
- Nos3: Nos3<tm1Plh>/Nos3<tm1Plh> PMID:9607805
- Fk: Fk/Fk<+> PMID:5749972
- Ap3d1: Ap3d1<mh-4J>/Ap3d1<mh-4J>
- Gh: Gh<Sma1>/Gh<Sma1> PMID:14726450; Gh<Sma1>/Gh<+> PMID:14726450
- Fzd1: Fzd1<tm1.1Boer>/Fzd1<tm1.1Boer> PMID:22954793
- Rit1: Rit1<tm1.1Tumg>/Rit1<+> PMID:30898653
- Insl5: Insl5<tm1Imad>/Insl5<tm1Imad> PMID:22822165
- Pcsk4 (proprotein convertase subtilisin/kexin type 4): Pcsk4<tm1Mbi>/Pcsk4<tm1Mbi> PMID:9192653
- Defb19: Defb19<em1Cya>/Defb19<em1Cya> PMID:36513070
- Herc2: Herc2<J>/Herc2<J>
- Tm9sf5: Tm9sf5<em1Dzha>/Tm9sf5<em1Dzha> PMID:34635817
- Scd2 (stearoyl-Coenzyme A desaturase 2): Scd2<swty>/Scd2<swty>
- Sirt1: Sirt1<tm1Mcby>/Sirt1<tm1Mcby> PMID:12482959
- Gnrhr (gonadotropin releasing hormone receptor): Gnrhr<tm1(GNRHR1)Xen>/Gnrhr<tm1(GNRHR1)Xen> PMID:23632635; Gnrhr<tm2.1(GNRHR)Djb>/Gnrhr<tm2.1(GNRHR)Djb> PMID:34939930
- Slc30a1: Slc30a1<tm1Gka>/Slc30a1<+> PMID:15452870
- Cask: Cask<Tg(Bnlf1)1Wln>/Cask<Tg(Bnlf1)1Wln> PMID:8494785
- Astl: Astl<tm1Lex>/Astl<tm1Lex> PMID:22206759; Astl<tm1Dean>/Astl<tm1Dean> PMID:22472438
- Ahr: Ahr<tm1Gonz>/Ahr<tm1Gonz> PMID:9396142
- Kmt2a: Kmt2a<tm1Sjk>/Kmt2a<+> PMID:7477409
- Rad21l: Rad21l<tm1Amp>/Rad21l<tm1Amp> PMID:21743440
- Postn: Postn<tm1Sjc>/Postn<tm1Sjc> PMID:16314533
- Tex19.1: Tex19.1<tm1Hjc>/Tex19.1<tm1Hjc> PMID:18802469
- Nlrp4f: Nlrp4f<em1Lil>/Nlrp4f<em1Lil> PMID:31575650
- Atad2b: Atad2b<Tg(Tyr)2295B-4Ove>/Atad2b<Tg(Tyr)2295B-4Ove>
- Clic4: Clic4<tm1Jce>/Clic4<tm1Jce> PMID:19197003
- Krt8 (keratin 8): Krt8<tm1Rgo>/Krt8<tm1Rgo> PMID:7686525
- Tmco1: Tmco1<tm1Tsta>/Tmco1<tm1Tsta> PMID:29467381
- Cd9 (CD9 antigen): Cd9<tm1Bcx>/Cd9<tm1Bcx> PMID:10634790
- Slc7a7: Slc7a7<Gt(OST41878)Lex>/Slc7a7<Gt(OST41878)Lex> PMID:17376816
- Ambp: Ambp<tm1Miya>/Ambp<tm1Miya> PMID:11243855; Ambp<tm1Kkm>/Ambp<tm1Kkm> PMID:11145954
- Rad23b: Rad23b<tm1Gvh>/Rad23b<tm1Gvh> PMID:11809813
- Kmt2e: Kmt2e<tm1.1Hjf>/Kmt2e<tm1.1Hjf> PMID:18952892
- Nr2c2: Nr2c2<tm1Chc>/Nr2c2<tm1Chc> PMID:18174360
- Itgb3: Itgb3<tm1Hyn>/Itgb3<tm1Hyn> PMID:9916135
- E2f4 (E2F transcription factor 4): E2f4<tm1Lees>/E2f4<tm1Lees> PMID:10983976
- Mgat2 (mannoside acetylglucosaminyltransferase 2): Mgat2<tm1.1Jxm>/Mgat2<tm1.1Jxm> PMID:11805078
- Hoxd: Hoxd<tm1.1Ssp>/Hoxd<tm1.1Ssp> PMID:23760953
- Smad3: Smad3<tm1Cxd>/Smad3<tm1Cxd> PMID:11906909
- Hmx3: Hmx3<tm1Tlu>/Hmx3<tm1Tlu> PMID:9435283; Hmx3<tm2Tlu>/Hmx3<tm2Tlu> PMID:9435283
- Cep250: Cep250<tm1b(EUCOMM)Wtsi>/Cep250<tm1b(EUCOMM)Wtsi> PMID:35599622
- Rad50: Rad50<tm4.1Jpt>/Rad50<+> PMID:24532689
- Polg: Polg<tm1.1Lrsn>/Polg<tm1.1Lrsn> PMID:15164064
- Dspd: Dspd/Dspd<+> PMID:14695912
- Mirc55: Mirc55<tm1.1Eno>/Mirc55<tm1.1Eno> PMID:18694565
- Khdc3: Khdc3<tm1Dean>/Khdc3<tm1Dean> PMID:19376971
- Sox3: Sox3<tm1.1Lja>/Sox3<tm1.1Lja> PMID:14585968
- Pi4k2a: Pi4k2a<Gt(AK0094)Wtsi>/Pi4k2a<Gt(AK0094)Wtsi> PMID:19581584
- Esr2: Esr2<tm1Unc>/Esr2<tm1Unc> PMID:9861029; Esr2<tm1Mma>/Esr2<tm1Mma> PMID:10976058; Esr2<tm1.1Ksk>/Esr2<tm1.1Ksk> PMID:23580569
- Hsf2bp: Hsf2bp<em2Amp>/Hsf2bp<em2Amp> PMID:32845237
- Flna: Flna<tm1.2Caw>/Flna<+> PMID:17172441
- Tshr: Tshr<hyt-3J>/Tshr<hyt-3J>
- ita: ita/ita
- Fanca: Fanca<tm1.1Wong>/Fanca<tm1.1Wong> PMID:12913077; Fanca<tm1Wong>/Fanca<tm1Wong> PMID:12913077; Fanca<tm1Faw>/Fanca<tm1Faw> PMID:10915769
- Tpst1: Tpst1<tm1Klm>/Tpst1<tm1Klm> PMID:11964405
- Spta1: Spta1<ihj>/Spta1<ihj>
- Tbx3: Tbx3<tm1.1Moon>/Tbx3<+> PMID:22203979
- Bmp4: Bmp4<tm1Blh>/Bmp4<+> PMID:17275231
- Ube3a: Ube3a<tm1Alb>/Ube3a<tm1Alb> PMID:11756548
- Nos1: Nos1<tm2Plh>/Nos1<tm2Plh> PMID:12072412
- Tyrp1: Tyrp1<b-1FCHLc>/Tyrp1<b-1FCHLc>; Tyrp1<b>/Tyrp1<b-3CHLe>
- Lcn2: Lcn2<tm1Mak>/Lcn2<tm1Mak> PMID:16446425
- Prkce: Prkce<tm1Bsca>/Prkce<tm1Bsca> PMID:11696589
- Tmem203: Tmem203<tm1.1Roml>/Tmem203<tm1.1Roml> PMID:25996873
- Kif18a: Kif18a<tm1Zgwg>/Kif18a<tm1Zgwg> PMID:20981276
- Usp1 (ubiquitin specific peptidase 1): Usp1<tm1.1Ada>/Usp1<tm1.1Ada> PMID:19217432
- Zfx: Zfx<tm1Dcp>/Zfx<tm1Dcp> PMID:9187153
- Airn: Airn<tm2.1Dpb>/Airn<tm2.1Dpb> PMID:22396659
- Chd7: Chd7<Gt(S20-7E1)Sor>/Chd7<+> PMID:17334657
- lz: lz/lz
- Asph (aspartate-beta-hydroxylase): Asph<tm1Jed>/Asph<tm1Jed> PMID:11773073
- Cftr (CF transmembrane conductance regulator): Cftr<tm1Unc>/Cftr<tm1Unc> PMID:18325992; Cftr<tm1Kth>/Cftr<tm1Kth> PMID:18325992
- Prl3c1: Prl3c1<tm1(KOMP)Vlcg>/Prl3c1<tm1(KOMP)Vlcg> PMID:28576872
- Pcsk2: Pcsk2<tm1Dfs>/Pcsk2<tm1Dfs> PMID:9192619
- Apaf1: Apaf1<tm1Her>/Apaf1<tm1Her> PMID:10656767; Apaf1<fog>/Apaf1<fog> PMID:9216040
- Cacna2d2: Cacna2d2<du-td>/Cacna2d2<du-td> PMID:1195260; Cacna2d2<du>/Cacna2d2<du>
- Lgr4: Lgr4<Gt(pU-21)1Kymm>/Lgr4<Gt(pU-21)1Kymm> PMID:17079737
- Nacc1: Nacc1<tm1.1Jlwa>/Nacc1<tm1.1Jlwa> PMID:23922682
- fl: fl/fl
- Adamts1: Adamts1<tm1Hku>/Adamts1<tm1Hku> PMID:10811842; Adamts1<tm1Mapr>/Adamts1<tm1Mapr> PMID:14668204
- Nup107: Nup107<em1Rajk>/Nup107<em1Rajk> PMID:29363275
- Smarcad1 (SNF2 related chromatin remodeling ATPase with DExD box 1): Smarcad1<tm1Gos>/Smarcad1<tm1Gos> PMID:10415348
- Oas1d: Oas1d<tm1Zuk>/Oas1d<tm1Zuk> PMID:15899864
- Mark2: Mark2<Gt(pSABetageo)38Bss>/Mark2<Gt(pSABetageo)38Bss> PMID:10491259
- Slc13a1: Slc13a1<tm1Mark>/Slc13a1<tm1Mark> PMID:14578452
- Trappc9: Trappc9<em1Xyli>/Trappc9<em1Xyli> PMID:33208359
- Ufde: Ufde/Ufde<+>
- Ptx3 (pentraxin related gene): Ptx3<tm1Zuk>/Ptx3<tm1Zuk> PMID:12040004; Ptx3<tm1Mant>/Ptx3<tm1Mant> PMID:12432394; Ptx3<tm1Mant>/Ptx3<tm1Mant> PMID:14998931
- Setx (senataxin): Setx<tm1.1Mfl>/Setx<tm1.1Mfl> PMID:23593030
- Tmprss6 (transmembrane serine protease 6): Tmprss6<m3Btlr>/Tmprss6<m3Btlr>
- Chst10: Chst10<tm1Mifu>/Chst10<tm1Mifu> PMID:23269668
- Arhgdia: Arhgdia<tm1Ytk>/Arhgdia<tm1Ytk> PMID:10498891
- Adcyap1: Adcyap1<tm1Aba>/Adcyap1<tm1Aba> PMID:12409213; Adcyap1<tm1Nms>/Adcyap1<tm1Nms> PMID:17945412
- Fgfr3 (fibroblast growth factor receptor 3): Fgfr3<tm5.1Cxd>/Fgfr3<+> PMID:11181569
- Hsf2: Hsf2<tm1Miv>/Hsf2<tm1Miv> PMID:12748967; Hsf2<tm1Mmr>/Hsf2<tm1Mmr> PMID:12032072
- Cenpv: Cenpv<tm1d(EUCOMM)Hmgu>/Cenpv<tm1d(EUCOMM)Hmgu> PMID:34764261
- Gpr3: Gpr3<tm1Cled>/Gpr3<tm1Cled> PMID:15956199
- Safb: Safb<tm1So>/Safb<tm1So> PMID:15798188
- Dmc1: Dmc1<Mei11>/Dmc1<+> PMID:17425408
- Kcnj6: Kcnj6<wv>/Kcnj6<wv>
- Ank: Ank<ank>/Ank<ank> PMID:7276519
- Ptgs2: Ptgs2<tm1Jed>/Ptgs2<tm1Jed> PMID:16732282; Ptgs2<tm1.1Fun>/Ptgs2<tm1.1Fun> PMID:16732282
- Nemp1: Nemp1<em1Hmc>/Nemp1<em1Hmc> PMID:32923640
- Il11ra1: Il11ra1<tm1Gos>/Il11ra1<tm1Gos> PMID:9679067
- Akap1: Akap1<tm1Gsm>/Akap1<tm1Gsm> PMID:16461287
- Foxl2: Foxl2<tm1Tre>/Foxl2<+> PMID:14736745
- Irs2: Irs2<tm1Mfw>/Irs2<tm1Mfw> PMID:11014193
- H3f3a: H3f3a<Gt(ROSABetageo)14E7Ev>/H3f3a<Gt(ROSABetageo)14E7Ev> PMID:10362650
- Hsd17b1: Hsd17b1<tm1(KOMP)Vlcg>/Hsd17b1<tm1(KOMP)Vlcg> PMID:26018678
- Pank2: Pank2<tm1Jgt>/Pank2<tm1Jgt> PMID:15525657
- Dppa3: Dppa3<tm1Dcp>/Dppa3<tm1Dcp> PMID:15018652
- Scaper (S phase cyclin A-associated protein in the ER): Scaper<tm1a(EUCOMM)Hmgu>/Scaper<tm1a(EUCOMM)Hmgu> PMID:32510560
- Lbr: Lbr<ic>/Lbr<ic>
- Ptger2 (prostaglandin E receptor 2 (subtype EP2)): Ptger2<tm1Brey>/Ptger2<tm1Brey> PMID:9930871; Ptger2<tm2Bhk>/Ptger2<tm2Bhk> PMID:10359563; Ptger2<tm1Sna>/Ptger2<tm1Sna> PMID:10468638
- Kit: Kit<W-44J>/Kit<W-44J> PMID:7274658; Kit<tm1.1Bsm>/Kit<tm1.1Bsm> PMID:10716931; Kit<W-39J>/Kit<W-44J> PMID:7274658; 1 more
- Ovol1 (ovo like zinc finger 1): Ovol1<tm1Efu>/Ovol1<tm1Efu> PMID:9808631
- Siah1a: Siah1a<tm1Ddlb>/Siah1a<tm1Ddlb> PMID:11884614
- Vdr: Vdr<tm1Ska>/Vdr<tm1Ska> PMID:11385068
- Timp1: Timp1<tm1Pds>/Timp1<tm1Pds> PMID:11732988
- Pappa: Pappa<tm1Cac>/Pappa<tm1Cac> PMID:20130263
- Top3b: Top3b<tm1Jcw>/Top3b<tm1Jcw> PMID:12591952
- Om: Om/Om<+> PMID:4431024
- Kmt2c: Kmt2c<tm1.1Jwle>/Kmt2c<tm1.1Jwle> PMID:17021013
- Mecom: Mecom<tm1Aspe>/Mecom<tm1Aspe> PMID:24316420
- Rspo2: Rspo2<ftls>/Rspo2<+> PMID:12782276; Rspo2<tm1Nuv>/Rspo2<+> PMID:17904116
- Rora: Rora<sg>/Rora<sg> PMID:1590727
- Greb1: Greb1<em1Rkom>/Greb1<em1Rkom> PMID:38431630
- Dcn: Dcn<tm1Ioz>/Dcn<tm1Ioz> PMID:21502335
- Cacna1a: Cacna1a<tg-rol>/Cacna1a<tg-rol> PMID:4799944
- Edaradd: Edaradd<cr>/Edaradd<cr> PMID:24539712
- Ubr2 (ubiquitin protein ligase E3 component n-recognin 2): Ubr2<tm1Ytkw>/Ubr2<tm1Ytkw> PMID:14585983
- Per1: Per1<tm1Brd>/Per1<tm1Brd> PMID:18367514
- Cdk6: Cdk6<tm1Bbd>/Cdk6<tm1Bbd> PMID:15315761
- Tcf23: Tcf23<em1Hoi>/Tcf23<em1Hoi> PMID:39014976
- Alx3: Alx3<tm1Hubr>/Alx3<tm1Hubr> PMID:20534379
- Grm1: Grm1<crv4>/Grm1<crv4> PMID:16964410
- stm: stm/stm PMID:641946
- Camk4: Camk4<tm1Arm>/Camk4<tm1Arm> PMID:11108293
- Ikbkg: Ikbkg<m1Btlr>/Ikbkg<+>
- Numbl: Numbl<tm1Wmz>/Numbl<tm1Wmz> PMID:14687546
- Gas2: Gas2<tm1(GFP/cre/ERT2)Pzg>/Gas2<tm1(GFP/cre/ERT2)Pzg> PMID:27734842
- Tgif1 (TGFB-induced factor homeobox 1): Tgif1<tm1.1Caw>/Tgif1<tm1.1Caw> PMID:23459932
- Fshr: Fshr<tm1Saco>/Fshr<+> PMID:9811848; Fshr<tm1Saco>/Fshr<+> PMID:12135868; Fshr<tm1Saco>/Fshr<+> PMID:12193578
- Sycp3: Sycp3<tm1Hoog>/Sycp3<tm1Hoog> PMID:12004129
- Sult1e1: Sult1e1<tm1Song>/Sult1e1<tm1Song> PMID:11713234; Sult1e1<tm1Song>/Sult1e1<tm1Song> PMID:15685171
- Sp4 (trans-acting transcription factor 4): Sp4<tm1Sus>/Sp4<tm1Sus> PMID:11532028
- Nr5a2 (nuclear receptor subfamily 5, group A, member 2): Nr5a2<tm1Bel>/Nr5a2<+> PMID:17409375
- Wnt3a: Wnt3a<vt>/Wnt3a<vt> PMID:14832454
- Mut1045: Mut1045/Mut1045<+>
- Grid2: Grid2<ho-Jwg>/Grid2<ho-Jwg> PMID:1689261; Grid2<ho-8J>/Grid2<ho-8J>
- kkt (kyphoscoliosis kinked tail): kkt/kkt PMID:10656775
- Inha: Inha<em1Crah>/Inha<em1Crah> PMID:35255139
- Nr2f2: Nr2f2<tm1Tsa>/Nr2f2<+> PMID:15890675; Nr2f2<tm2.1Tsa>/Nr2f2<tm2.1Tsa> PMID:17404209
- Sirt6: Sirt6<tm2.1Cxd>/Sirt6<tm2.1Cxd> PMID:20847051; Sirt6<tm2.2Cxd>/Sirt6<tm2.2Cxd> PMID:20847051
- Sh2b1: Sh2b1<tm1Ayos>/Sh2b1<tm1Ayos> PMID:11940664
- Clcn1: Clcn1<adr>/Clcn1<adr> PMID:10628777
- Abca1: Abca1<tm1Wpfl>/Abca1<tm1Wpfl> PMID:10980140; Abca1<tm1Wpfl>/Abca1<+> PMID:10980140
- Lpp: Lpp<tm1Wjmv>/Lpp<tm1Wjmv> PMID:19111675
- Nsmf: Nsmf<tm1a(KOMP)Wtsi>/Nsmf<tm1a(KOMP)Wtsi> PMID:25731822; Nsmf<tm1a(KOMP)Wtsi>/Nsmf<+> PMID:25731822
- Efna5 (ephrin A5): Efna5<tm1Ddmo>/Efna5<tm1Ddmo> PMID:26672804
- Mre11a: Mre11a<tm1Jpt>/Mre11a<tm1Jpt> PMID:14690604
- Nr1d1: Nr1d1<tm1Ven>/Nr1d1<tm1Ven> PMID:10704394; Nr1d1<tm1.2Rev>/Nr1d1<tm1.2Rev> PMID:22460952
- Agtpbp1: Agtpbp1<pcd>/Agtpbp1<pcd> PMID:1061118; Agtpbp1<pcd-8J>/Agtpbp1<pcd-8J>
- Plg: Plg<tm1Jld>/Plg<tm1Jld> PMID:11003846; Plg<tm1Dco>/Plg<tm1Dco> PMID:7586361
- Exosc10: Exosc10<em1Dean>/Exosc10<em1Dean> PMID:32313933
- seb: seb/seb PMID:2961926
- Slc6a6: Slc6a6<tm1Dhau>/Slc6a6<tm1Dhau> PMID:11772953
- Slx4: Slx4<tm1a(EUCOMM)Wtsi>/Slx4<tm1a(EUCOMM)Wtsi> PMID:21240276
- Ankrd31: Ankrd31<em1Atot>/Ankrd31<em1Atot> PMID:31000436; Ankrd31<em2Atot>/Ankrd31<em2Atot> PMID:31000436
- smas: smas/smas
- Fus: Fus<tm1(DDIT3)Dron>/Fus<tm1(DDIT3)Dron> PMID:10654943
- Mbtps1: Mbtps1<wrt>/Mbtps1<wrt>
- Nr2e1: Nr2e1<frc>/Nr2e1<frc> PMID:11997145
- Thra: Thra<tm2Ven>/Thra<tm2Ven> PMID:11731613; Thra<tm1Syc>/Thra<+> PMID:11734632
- Lepr: Lepr<tm1Mgmj>/Lepr<tm1Mgmj> PMID:12594516; Lepr<db-9J>/Lepr<db-9J>; Lepr<tm2Yli>/Lepr<tm2Yli> PMID:19015522
- Galt (galactose-1-phosphate uridyl transferase): Galt<Gt(E285B04)Wrst>/Galt<Gt(E285B04)Wrst> PMID:24549051
- Por: Por<tm2Ding>/Por<tm2Ding> PMID:15328377
- Cables1: Cables1<tm1Lrz>/Cables1<tm1Lrz> PMID:14729625
- Tiparp (TCDD-inducible poly(ADP-ribose) polymerase): Tiparp<Gt(ROSA)79Sor>/Tiparp<Gt(ROSA)79Sor> PMID:19056881

Phenotype: reduced female fertility
reduced physiological ability of a female organism to produce live offspring
Identifier: MP:0001923
Parent terms: is a reduced fertility; is a abnormal female reproductive system physiology
